# N-acetylglucosamine metabolic process

Organism: Danio rerio
Source: Gene Ontology annotations
Aspect: biological process
Evidence codes: IBA biological aspect of ancestor; IEA electronic annotation

The chemical reactions and pathways involving N-acetylglucosamine. The D isomer is a common structural unit of glycoproteins in plants, bacteria and animals; it is often the terminal sugar of an oligosaccharide group of a glycoprotein.

Genes annotated directly (3):
- gnpda2 (glucosamine-6-phosphate deaminase 2): involved in, IEA
- amdhd2 (amidohydrolase domain containing 2): involved in, IEA
- oga (O-GlcNAcase): involved in, IEA

Genes annotated directly: involved in, IBA (6):
chst2a, chst7, chst1, chst2b, chst3a, si:ch73-62b13.1

Identifier: GO:0006044
Synonyms: N-acetylglucosamine metabolism
Parent terms: is a amino sugar metabolic process
Child terms with annotated genes: N-acetylglucosamine catabolic process (2)
